Factor: IKZF3 (IKAROS family zinc finger 3)
Organism: Homo sapiens
Source: GTRD 20.06 (part 3 of 4)
Method: at least one ChIP-seq meta-cluster of the factor in the promoter, -1000 to +100 bp from the transcription start site

Bound genes, continued:
IGKV3-20, IGLL1, IGLL5, IGLV1-36, IGLV1-40, IGLV1-47, IGLV1-51, IGLV11-55, IGLV3-10, IGLV3-16, IGLV3-19, IGLV3-25, IGLV3-27, IGLV3-6, IGLV3-9, IGLV4-60, IGLV5-45, IGLV6-57, IGLV7-43, IGLV7-46, IGLV8-61, IGLVI-68, IGLVI-70, IGSF11-AS1, IGSF3,
IGSF8, IGSF9, IK, IKBIP, IKBKB, IKBKB-DT, IKBKE, IKBKG, IKZF1, IKZF2, IKZF3, IKZF4, IL11RA, IL12B, IL12RB1, IL12RB2, IL13RA1, IL16, IL17RA, IL17RC, IL17RD, IL17RE, IL18R1, IL1R1, IL1RAP,
IL21R, IL23A, IL2RG, IL4I1, IL5, IL6R, IL6R-AS1, IL6ST, IL6ST-DT, IL7R, IL9R, IL9RP4, ILF2, ILF3, ILF3-DT, ILK, ILKAP, ILRUN, ILRUN-AS1, IMMP2L, IMMT, IMP3, IMP4, IMPA1, IMPA2,
IMPACT, IMPDH1, IMPDH2, INAFM1, INAVA, INCA1, INCENP, ING2, ING2-DT, ING3, ING4, ING5, INHA, INHBE, INKA2, INKA2-AS1, INO80, INO80B, INO80B-WBP1, INO80C, INO80D, INPP4A, INPP4B, INPP5B, INPP5F,
INPPL1, INSIG2, INSL6, INSR, INTS1, INTS10, INTS12, INTS13, INTS14, INTS2, INTS4, INTS5, INTS6, INTS6-AS1, INTS8, INTS9, INTU, INVS, IP6K2, IPMK, IPO13, IPO4, IPO7, IPO8, IPO9,
IQCE, IQCH-AS1, IQGAP1, IQGAP2, IQGAP3, IQSEC1, IQSEC2, IQSEC3, IQUB, IRAG2, IRAK1BP1, IRAK4, IREB2, IRF1, IRF2BP1, IRF2BP2, IRF2BPL, IRF7, IRF8, IRF9, IRGQ, IRX3, IRX5, ISCA2, ISCU,
ISG15, ISG20, ISG20L2, ISLR2, IST1, ISY1, ISY1-RAB43, ISYNA1, ITCH, ITFG1, ITFG2, ITFG2-AS1, ITGA10, ITGA11, ITGA3, ITGA4, ITGA5, ITGA7, ITGA8, ITGAD, ITGAL, ITGAV, ITGB1, ITGB1-DT, ITGB1BP1,
ITGB2, ITGB2-AS1, ITGB3BP, ITGB5, ITGB7, ITGB8, ITIH3, ITIH4, ITM2B, ITM2BP1, ITPA, ITPK1, ITPKA, ITPKB, ITPKB-IT1, ITPKC, ITPR1, ITPR1-DT, ITPR2, ITPR3, ITPRID2, ITPRIP, ITPRIPL1, ITPRIPL2, ITSN1,
ITSN2, IVD, IVNS1ABP, IWS1, IZUMO4, JADE1, JADE2, JADE3, JAG1, JAGN1, JAK1, JAK2, JAK3, JAKMIP1, JAKMIP3, JAM2, JAML, JARID2, JARID2-AS1, JAZF1, JCHAIN, JDP2, JKAMP, JMJD1C, JMJD4,
JMJD6, JMJD7, JMJD7-PLA2G4B, JMJD8, JMY, JOSD1, JOSD2, JPH2, JRK, JSRP1, JTB, JTB-DT, JUN, JUNB, JUND, JUP, KANK1, KANK2, KANSL1, KANSL1-AS1, KANSL1L, KANSL2, KANSL3, KANTR, KAT2B,
KAT5, KAT6B, KAT7, KAT8, KATNA1, KATNAL1, KATNB1, KATNBL1, KAZALD1, KAZALD1-DT, KBTBD11, KBTBD13, KBTBD2, KBTBD3, KBTBD4, KBTBD6, KBTBD6-DT, KBTBD7, KBTBD8, KCMF1, KCNAB2, KCND1, KCNF1, KCNG1, KCNG3,
KCNG4, KCNH1, KCNH2, KCNIP1-OT1, KCNIP2, KCNIP2-AS1, KCNIP3, KCNJ11, KCNJ12, KCNJ2, KCNJ2-AS1, KCNJ4, KCNJ5, KCNJ5-AS1, KCNK1, KCNK10, KCNK12, KCNK3, KCNMA1-AS1, KCNMB3, KCNN1, KCNN3, KCNQ2, KCNS3, KCP,
KCTD1, KCTD10, KCTD11, KCTD15, KCTD16, KCTD17, KCTD18, KCTD19, KCTD2, KCTD20, KCTD21-AS1, KCTD3, KCTD5, KCTD7, KCTD9, KDELR1, KDELR2, KDELR3, KDM1A, KDM1B, KDM2A, KDM3A, KDM3B, KDM4A, KDM4C,
KDM5A, KDM5B, KDM5C, KDM5D, KDM6B, KDM7A, KDSR, KDSR-DT, KHDC1, KHDC1-AS1, KHDC4, KHDRBS1, KHK, KHNYN, KHSRP, KIAA0232, KIAA0319, KIAA0753, KIAA0825, KIAA0930, KIAA1143, KIAA1586, KIAA1671, KIAA2013, KIF13A,
KIF13B, KIF15, KIF16B, KIF1B, KIF1C, KIF20A, KIF20B, KIF21B, KIF22, KIF23, KIF23-AS1, KIF26A, KIF2A, KIF2C, KIF3B, KIF5B, KIF5C, KIFAP3, KIFBP, KIFC3, KIN, KIR3DX1, KIRREL3, KIZ, KLC1,
KLC2, KLC4, KLF11, KLF13, KLF16, KLF2, KLF4, KLF5, KLF6, KLHDC10, KLHDC2, KLHDC3, KLHDC4, KLHDC8A, KLHDC8B, KLHDC9, KLHL12, KLHL14, KLHL20, KLHL21, KLHL22, KLHL24, KLHL27, KLHL30, KLHL42,
KLHL5, KLHL7, KLHL8, KLHL9, KLK1, KLKP1, KLLN, KLRG1, KLRK1-AS1, KMT2A, KMT2B, KMT2C, KMT2D, KMT2E, KMT5A, KMT5B, KMT5C, KNCN, KNL1, KNSTRN, KNTC1, KPNA2, KPNA3, KPNA4, KPNA6,
KPNB1, KPNB1-DT, KPTN, KRABD2, KRABD4, KRABD5, KRAS, KRCC1, KREMEN2, KRR1, KRT13, KRT19P2, KRT7, KRT8, KRT80, KRTAP5-14P, KRTCAP2, KRTDAP, KSR1, KU-MEL-3, KXD1, KYAT1, KYAT3, L2HGDH, L3HYPDH,
L3MBTL1, L3MBTL2, L3MBTL4, LACC1, LACTB, LACTB2-AS1, LAD1, LAIR1, LAIR2, LAMA2, LAMA3, LAMA5, LAMB1, LAMB2, LAMB3, LAMC1, LAMP1, LAMP5-AS1, LAMTOR2, LAMTOR4, LANCL1, LAPTM4A, LAPTM4B, LAPTM5, LARGE1,
LARGE1-AS1, LARP1, LARP1B, LARP4, LARP7, LARS1, LAS1L, LASP1, LASP1NB, LAT, LAT2, LBH, LBX2, LCDR, LCK, LCLAT1, LCMT1, LCMT1-AS1, LCMT2, LCN15, LCN6, LCN8, LCOR, LCORL, LCP1,
LDAF1, LDAH, LDB1, LDB2, LDC1P, LDHA, LDLR, LDLRAD4, LDLRAP1, LEF1, LEF1-AS1, LEMD1-AS1, LEMD2, LENG8-AS1, LENG9, LEO1, LEPR, LEPROT, LERFS, LETM1, LETM2, LETMD1, LFNG, LGALS1, LGALS12,
LGALS2, LGALS8, LGALS8-AS1, LGI4, LGR4, LGR5, LHFPL2, LHPP, LHX4, LHX9, LIAS, LIAT1, LIG1, LIG3, LIG4, LILRB4, LIMA1, LIMCH1, LIMD1, LIMD2, LIME1, LIMK1, LIMS1, LIMS2, LIN28B,
LIN37, LIN54, LIN7C, LINC-PINT, LINC00158, LINC00163, LINC00173, LINC00243, LINC00303, LINC00330, LINC00336, LINC00385, LINC00426, LINC00427, LINC00454, LINC00463, LINC00539, LINC00592, LINC00652, LINC00662, LINC00665, LINC00680, LINC00853, LINC00861, LINC00863,
LINC00877, LINC00881, LINC00886, LINC00910, LINC00921, LINC00933, LINC00960, LINC00970, LINC00973, LINC01003, LINC01010, LINC01012, LINC01013, LINC01053, LINC01087, LINC01089, LINC01115, LINC01126, LINC01132, LINC01140, LINC01144, LINC01152, LINC01159, LINC01163, LINC01215,
LINC01224, LINC01255, LINC01260, LINC01275, LINC01278, LINC01336, LINC01348, LINC01366, LINC01409, LINC01411, LINC01431, LINC01447, LINC01460, LINC01465, LINC01483, LINC01506, LINC01569, LINC01572, LINC01623, LINC01684, LINC01686, LINC01770, LINC01775, LINC01778, LINC01779,
LINC01780, LINC01825, LINC01827, LINC01844, LINC01864, LINC01902, LINC01909, LINC01923, LINC01963, LINC01970, LINC02018, LINC02026, LINC02028, LINC02048, LINC02076, LINC02090, LINC02112, LINC02118, LINC02139, LINC02166, LINC02168, LINC02202, LINC02205, LINC02226, LINC02259,
LINC02265, LINC02268, LINC02285, LINC02288, LINC02310, LINC02371, LINC02391, LINC02392, LINC02412, LINC02453, LINC02538, LINC02569, LINC02572, LINC02593, LINC02608, LINC02609, LINC02613, LINC02614, LINC02615, LINC02623, LINC02642, LINC02643, LINC02709, LINC02716, LINC02723,
LINC02733, LINC02739, LINC02749, LINC02762, LINC02777, LINC02846, LINC02851, LINC02863, LINC02870, LINC02893, LINC02901, LINC02908, LINC02957, LINC02985, LINC02987, LINC03009, LINC03018, LINC03040, LINC03062, LINC03143, LINC03146, LINC03224, LINC03234, LINC03235, LIPC,
LIPE, LIPH, LIPT1, LITAF, LITATS1, LIX1, LIX1L-AS1, LLGL2, LMAN1, LMAN2, LMBR1, LMF1, LMF2, LMNA, LMNB1, LMNB1-DT, LMNB2, LMNTD2, LMO2, LMO4, LMOD1, LMX1B, LMX1B-DT, LNC-LBCS, LNCATV,
LNCOC1, LNP1, LNPEP, LNX1, LNX1-AS2, LOC100130357, LOC100130612, LOC100131496, LOC100287808, LOC100288416, LOC100288637, LOC100419318, LOC100419891, LOC100505942, LOC100506235, LOC100506474, LOC100507250, LOC100652758, LOC100996437, LOC100996660, LOC101926907, LOC101927344, LOC101927609, LOC101927687, LOC101927702,
LOC101928053, LOC101928389, LOC101928796, LOC101928937, LOC101929073, LOC101929270, LOC101929408, LOC101929470, LOC101929488, LOC101929494, LOC101929566, LOC101929609, LOC101929657, LOC102723324, LOC102723566, LOC102723701, LOC102723971, LOC105369167, LOC105369728, LOC105370532, LOC105370670, LOC105370777, LOC105370792, LOC105370921, LOC105371062,
LOC105371773, LOC105371789, LOC105371899, LOC105372165, LOC105372295, LOC105372524, LOC105372703, LOC105373496, LOC105373888, LOC105374796, LOC105374971, LOC105375614, LOC105375924, LOC105376805, LOC105376892, LOC105377043, LOC105377155, LOC105378242, LOC105378333, LOC107984010, LOC107985020, LOC107985126, LOC107985532, LOC112268198, LOC117779438,
LOC122526780, LOC124900193, LOC124900256, LOC124900275, LOC124900321, LOC124900339, LOC124900372, LOC124900414, LOC124900430, LOC124900488, LOC124900562, LOC124901355, LOC124901405, LOC124901499, LOC124902062, LOC124902280, LOC124902769, LOC124902860, LOC124902923, LOC124903031, LOC124903372, LOC124903567, LOC124903667, LOC124903670, LOC124904154,
LOC124904411, LOC124904478, LOC124904535, LOC124904542, LOC124904613, LOC124904642, LOC124904671, LOC124904769, LOC124904890, LOC124904917, LOC124905134, LOC124905170, LOC124906013, LOC124906209, LOC124906343, LOC124906712, LOC127814295, LOC284788, LOC389602, LOC392787, LOC400622, LOC441179, LOC646012, LOC646548, LOC729532,
LOC730098, LOC730668, LONP1, LONP2, LONRF1, LOX, LOXL1, LOXL1-AS1, LOXL2-AS1, LOXL3, LOXL4, LPAR5, LPAR6, LPCAT3, LPCAT4, LPGAT1, LPGAT1-AS1, LPIN2, LPXN, LRCH1, LRCH3, LRCOL1, LRFN2, LRFN3, LRFN4,
LRIG1, LRIG2, LRIG2-DT, LRIG3, LRIG3-DT, LRP10, LRP12, LRP1B, LRP2BP, LRP3, LRP5L, LRP6, LRPPRC, LRR1, LRRC1, LRRC14, LRRC14B, LRRC20, LRRC23, LRRC24, LRRC28, LRRC34, LRRC36, LRRC37A, LRRC37A17P,
LRRC37A3, LRRC37B, LRRC38, LRRC3B, LRRC40, LRRC43, LRRC45, LRRC46, LRRC47, LRRC49, LRRC51, LRRC57, LRRC63, LRRC71, LRRC74B, LRRC8A, LRRC8C, LRRC8C-DT, LRRC8D, LRRCC1, LRRFIP1, LRRFIP2, LRRK2, LRRN3, LRSAM1,
LRTM2, LRWD1, LSG1, LSM1, LSM10, LSM12, LSM14A, LSM14B, LSM5, LSM6, LSM7, LSP1, LST1, LTAP1, LTB4R, LTBP1, LTBP3, LTBP4, LTC4S, LTN1, LTO1, LTV1, LUC7L, LUC7L2, LUC7L3,
LUCAT1, LURAP1L, LURAP1L-AS1, LUZP1, LY6G5C, LY75, LY75-CD302, LY9, LYN, LYPD5, LYPLA2, LYRM1, LYRM2, LYRM4, LYRM7, LYSMD1, LYSMD3, LYST, LZIC, LZTFL1, LZTR1, LZTS2, M1AP, M6PR, MAB21L4,
MACF1, MACIR, MACROD1, MACROH2A2, MAD1L1, MAD2L1, MAD2L1BP, MAD2L2, MADD, MAF1, MAFA, MAFF, MAFG, MAFK, MAGED1, MAGED2, MAGEF1, MAGEH1, MAGI1, MAGI3, MAGIX, MAHAC, MAIP1, MAK16, MALAT1,
MALT1, MALT1-AS1, MAML1, MAML2, MAML3, MAMSTR, MAN1A1, MAN1C1, MAN2A1, MAN2A2, MAN2B1, MAN2B2, MAN2C1, MANBA, MANEA, MANEA-DT, MANEAL, MANSC1, MAP1A, MAP1B, MAP1LC3B, MAP1LC3B2, MAP2K1, MAP2K2, MAP2K5,
MAP2K5-DT, MAP2K6, MAP2K7, MAP3K1, MAP3K11, MAP3K12, MAP3K14, MAP3K2, MAP3K2-DT, MAP3K20, MAP3K3, MAP3K4-AS1, MAP3K5, MAP3K6, MAP3K7CL, MAP3K8, MAP3K9, MAP3K9-DT, MAP4, MAP4K1, MAP4K2, MAP4K3, MAP4K3-DT, MAP4K4, MAP4K5,
MAP6D1, MAP7D1, MAP7D3, MAPDA, MAPK13, MAPK14, MAPK1IP1L, MAPK3, MAPK4, MAPK6, MAPK6-DT, MAPK7, MAPK8, MAPK8IP3, MAPKAP1, MAPKAPK2, MAPKAPK3, MAPKAPK5, MAPKAPK5-AS1, MAPKBP1, MAPRE1, MAPRE2, MAPT, MARCHF10, MARCHF5,
MARCHF7, MARCHF9, MARF1, MARK1, MARK2, MARK2P5, MARK3, MARK4, MARS1, MARVELD1, MARVELD2, MASP1, MAST1, MAST4, MASTL, MAT2A, MAT2B, MATCAP2, MATN1-AS1, MATR3, MAX, MAZ, MBD2, MBD4, MBD5,
MBD6, MBNL1, MBNL1-AS1, MBNL2, MBOAT1, MBOAT2, MBOAT7, MBP, MBTD1, MBTPS1, MBTPS2, MC1R, MCAM, MCAT, MCC, MCCC1, MCEMP1, MCFD2, MCIDAS, MCL1, MCM10, MCM2, MCM3, MCM3AP, MCM4,
MCM5, MCM6, MCM7, MCM8, MCM8-AS1, MCM9, MCOLN3, MCRIP2, MCTP1, MCTS1, MCU, MCUB, MCUR1, MDC1, MDGA1, MDGA2, MDH1, MDH2, MDK, MDM2, MDM4, MDN1, MDP1, MDS2, MEA1,
MECOM, MECP2, MED1, MED12, MED12L, MED13, MED13L, MED14, MED15, MED16, MED17, MED18, MED20, MED21, MED23, MED24, MED26, MED31, MED4, MED6, MED7, MED8, MEF2A, MEF2C, MEF2C-AS1,
MEF2C-AS2, MEF2D, MEGF11, MEGF6, MEGF8, MEIS1, MEIS2, MELTF-AS1, MEMO1, MEMO1P4, MEN1, MEPCE, MERTK, MESD, METAP1, METAP2, Metazoa_SRP, METTL1, METTL13, METTL14, METTL14-DT, METTL15, METTL16, METTL17, METTL21A,
METTL23, METTL25, METTL26, METTL2A, METTL2B, METTL3, METTL4, METTL5, METTL6, METTL8, METTL9, MEX3A, MEX3C, MFAP1, MFAP3, MFHAS1, MFN1, MFNG, MFSD1, MFSD11, MFSD6, MFSD8, MGAT1, MGAT3, MGAT4B,
MGAT5, MGAT5B, MGC12916, MGC16275, MGLL, MGME1, MGRN1, MGST3, MIA2, MIA3, MIAT, MIB1, MIB2, MICAL1, MICAL2, MICAL3, MICALL1, MICB, MICOS10-DT, MICOS13, MICU1, MICU2, MID1, MID1IP1, MIDEAS,
MIDEAS-AS1, MIDN, MIEF1, MIEF2, MIER1, MIER3, MIF, MIF4GD, MIF4GD-DT, MIGA1, MIGA2, MILIP, MILR1, MIMS2, MINCR, MINDY1, MINDY2, MINDY2-DT, MINDY3, MIPEPP3, MIPOL1, MIR106B, MIR1273C, MIR130AHG, MIR132,
MIR142HG, MIR1470, MIR148A, MIR150, MIR153-1, MIR1538, MIR154, MIR155HG, MIR17HG, MIR186, MIR191, MIR1915, MIR1915HG, MIR194-1, MIR2113HG, MIR2114, MIR212, MIR219A1, MIR223HG, MIR22HG, MIR23A, MIR25, MIR27A, MIR298, MIR30A,
MIR3142HG, MIR3178, MIR3180-4, MIR3180-5, MIR3181, MIR3185, MIR3188, MIR3199-2, MIR3202-2, MIR320A, MIR345, MIR3613, MIR3659HG, MIR3665, MIR3681HG, MIR3692, MIR378D2HG, MIR3912, MIR3913-1, MIR3928, MIR3939, MIR3945, MIR425, MIR4258, MIR4309,
MIR4425, MIR4435-2HG, MIR4437, MIR4449, MIR4453HG, MIR4458HG, MIR4466, MIR4470, MIR4482, MIR4487, MIR449C, MIR4505, MIR4512, MIR4513, MIR4521, MIR4525, MIR4529, MIR4531, MIR4536-1, MIR4638, MIR4646, MIR4648, MIR4665, MIR4669, MIR4672,
MIR4674, MIR4710, MIR4716, MIR4727, MIR4733, MIR4734, MIR5008, MIR5087, MIR5093, MIR5195, MIR548AW, MIR5588, MIR5681B, MIR5708, MIR595, MIR599, MIR6080, MIR6090, MIR615, MIR616, MIR638, MIR6775, MIR6781, MIR6813, MIR6821,
MIR6825, MIR6853, MIR6888, MIR6892, MIR7-3, MIR7-3HG, MIR760, MIR8061, MIR8064, MIR875, MIR924HG, MIR93, MIR933, MIR99AHG, MIRLET7A1, MIRLET7A1HG, MIRLET7F1, MIRLET7I, MIRLET7IHG, MIS12, MIS18A, MIS18BP1, MISFA, MISP3, MITD1,
MIX23, MKKS, MKLN1, MKLN1-AS, MKNK1, MKRN1, MKRN2, MKS1, MLEC, MLF2, MLH1, MLLT1, MLLT10, MLLT3, MLLT6, MLNR, MLXIP, MLXIPL, MLYCD, MMACHC, MMADHC, MME, MMEL1, MMGT1, MMP11,
MMP15, MMP2, MMP20, MMP9, MMRN2, MMS19, MMS22L, MMUT, MND1, MNT, MOB1A, MOB1B, MOB3A, MOB3C, MOB4, MOCS3, MOK, MORC2, MORC3, MORF4L1, MORF4L2, MORN1, MOSMO, MOSPD1, MOSPD2,
MOSPD3, MPC1, MPC2, MPG, MPHOSPH6, MPHOSPH8, MPIG6B, MPLKIP, MPND, MPO, MPP1, MPP2, MPP3, MPP7, MPRIP, MPST, MPV17, MPZL1, MRC2, MREG, MRI1, MRNIP, MRNIP-DT, MROH1, MROH6,
MROH8, MRPL1, MRPL10, MRPL11, MRPL13, MRPL15, MRPL16, MRPL17, MRPL18, MRPL19, MRPL20, MRPL22, MRPL24, MRPL3, MRPL30, MRPL32, MRPL33, MRPL34, MRPL35, MRPL36, MRPL37, MRPL38, MRPL39, MRPL40, MRPL41,
MRPL42P6, MRPL43, MRPL44, MRPL45, MRPL46, MRPL47, MRPL48, MRPL50, MRPL51, MRPL53, MRPL54, MRPL55, MRPL9, MRPS10, MRPS11, MRPS12, MRPS14, MRPS15, MRPS16, MRPS18C, MRPS2, MRPS22, MRPS23, MRPS24, MRPS26,
MRPS27, MRPS28, MRPS30, MRPS30-DT, MRPS31, MRPS31P5, MRPS35, MRPS7, MRRF, MRTFA, MS4A14, MS4A7, MSANTD2, MSANTD2-AS1, MSANTD4, MSH2, MSH3, MSH5, MSH5-SAPCD1, MSH6, MSI2, MSL1, MSL2, MSL3, MSMO1,
MSMP, MSRB2, MSTO1, MSX1, MT1F, MT1IP, MT1X, MT2A, MTA2, MTA3, MTAP, MTBP, MTCH1, MTCH2, MTCL1, MTCO3P2, MTCO3P47, MTERF2, MTERF3, MTERF4, MTF2, MTFP1, MTG2, MTHFD1, MTHFD1L,
MTHFD2L, MTHFSD, MTIF2, MTM1, MTMR10, MTMR14, MTMR4, MTMR9, MTMR9LP, MTNAP1, MTPAP, MTR, MTRES1, MTREX, MTRF1L, MTSS1, MTTP, MTUS1, MTUS1-DT, MTX1, MTX2, MUC1, MUC12-AS1, MUC19, MUC4,
MUS81, MUTYH, MVB12A, MVB12B, MVP, MX1, MX2, MXD3, MXI1, MXRA7, MXRA8, MYADM, MYB, MYBBP1A, MYBL1, MYBPC2, MYBPH, MYC, MYCBP2, MYCBP2-AS1, MYD88, MYG1, MYH9, MYH9-DT, MYL12A,
MYL12B, MYL4, MYL6, MYL6B, MYL6B-AS1, MYLIP, MYLK, MYLK3, MYNN, MYO18A, MYO19, MYO1A, MYO1B, MYO1B-AS1, MYO1C, MYO1E, MYO3A, MYO5C, MYO7B, MYO9A, MYO9B, MYOF, MYOM1, MYOM2, MYOM3,
MYORG, MYPOP, MYRIP, MYSM1, MZB1, MZT2A, MZT2B, N4BP2, N4BP2L1, N4BP2L2, N4BP3, NAA15, NAA16, NAA20, NAA35, NAA38, NAA40, NAA50, NAA60, NAAA, NAALADL2, NAB1, NAB2, NABP1, NABP2,
NACA, NADK, NADK2, NAE1, NAF1, NAGA, NAGK, NAGLU, NAIF1, NALT1, NAMPT, NAMPT-AS1, NANP, NANS, NAP1L4, NAPA, NAPEPLD, NAPG, NARF, NARF-AS2, NARS1, NARS1P2, NAT1, NAT14, NAV1,
NAV2, NAV3, NAXD, NAXE, NBAS, NBDY, NBEA, NBEAL2, NBN, NBPF12, NBPF19, NBPF25P, NBR1, NCAM1, NCAM1-AS2, NCAPD2, NCAPG, NCAPG2, NCAPH, NCAPH2, NCBP1, NCBP2, NCBP2-AS1, NCBP2AS2, NCF2,
NCF4, NCK2, NCKAP5, NCKAP5L, NCLN, NCOA1, NCOA2, NCOA3, NCOA5, NCOA6, NCOA7, NCOA7-AS1, NCOR1, NCOR2, NCR3, NCR3LG1, NCS1, NCSTN, NDC1, NDC80, NDE1, NDEL1, NDRG1, NDRG2, NDRG3,
NDRG4, NDST1, NDST4, NDUFA12, NDUFA13, NDUFA2, NDUFA3, NDUFA5, NDUFA6-DT, NDUFA7, NDUFAF1, NDUFAF3, NDUFAF4, NDUFAF5, NDUFAF6, NDUFAF7, NDUFB1, NDUFB2, NDUFB5, NDUFB7, NDUFB8, NDUFB9, NDUFC1, NDUFC2, NDUFC2-KCTD14,
NDUFS1, NDUFS2, NDUFS3, NDUFS4, NDUFS7, NDUFV2-AS1, NEAT1, NECAB3, NECAP1, NECAP2, NECTIN1, NECTIN1-AS1, NECTIN2, NECTIN3, NEDD4, NEDD4L, NEDD9, NEIL1, NEIL2, NEK2, NEK2-DT, NEK4, NEK5, NEK6, NEK7,
NEK8, NELFA, NELFB, NELFCD, NELFE, NELL1, NEMP1, NENF, NES, NET1, NEU1, NEU3, NEU4, NEURL1B, NEURL2, NF1, NFASC, NFAT5, NFATC1, NFATC2IP, NFATC3, NFATC4, NFE2L1, NFE2L2, NFE2L3,
NFIA, NFIA-AS1, NFIB, NFIX, NFKB1, NFKB2, NFKBIA, NFKBIB, NFKBID, NFKBIE, NFKBIL1, NFKBIZ, NFRKB, NFX1, NFYA, NFYB, NFYC, NGEF, NGFR, NGLY1, NHEJ1, NHERF2, NHLRC2, NHLRC3, NHLRC4,
NHP2, NHSL1, NHSL3, NIBAN3, NICOL1, NID1, NID2, NIFK, NIFK-AS1, NIN, NINJ1, NINJ2, NINJ2-AS1, NIP7, NIPA1, NIPA2, NIPBL, NIPSNAP1, NIPSNAP3A, NKAIN1, NKAIN3, NKAIN4, NKAP, NKAPD1, NKD1,
NKG7, NKIRAS1, NKIRAS2, NKRF, NKTR, NLGN2, NLGN4Y, NLK, NLRC3, NLRC5, NLRP12, NLRP14, NLRP3, NLRP6, NMB, NMD3, NME1, NME1-NME2, NME2, NME4, NME6, NME7, NMNAT1, NMRAL1, NMRK1,
NMT1, NMT2, NNMT, NOAZFP, NOB1, NOC3L, NOC4L, NOCT, NOG, NOL10, NOL12, NOL3, NOL4L, NOL6, NOL9, NOLC1, NONO, NOP10, NOP16, NOP2, NOP53, NOP56, NOP58, NOPCHAP1, NORAD,
NOS1AP, NOS3, NOSIP, NOTCH1, NOTCH3, NOX3, NOXA1, NPAS1, NPAT, NPC2, NPDC1, NPHP1, NPHP3, NPHP3-ACAD11, NPHP3-AS1, NPHP4, NPIPB2, NPL, NPLOC4, NPM1, NPM3, NPRL2, NPTN, NPTX1, NQO1,
NQO1-DT, NQO2, NQO2-AS1, NR1D1, NR1D2, NR1H2, NR1H3, NR2C1, NR2C2, NR2C2AP, NR2F1, NR2F1-AS1, NR2F2-AS1, NR2F6, NR3C1, NR3C2, NR4A1, NR4A2, NR4A3, NR6A1, NRAV, NRBP1, NRBP2, NRDC, NRDE2,
NREP, NRG4, NRM, NRP1, NRSN2, NRTN, NRXN2, NSA2, NSD3, NSFL1C, NSG1, NSG2, NSMAF, NSMCE1, NSMCE1-DT, NSMCE2, NSMF, NSRP1, NSUN2, NSUN3, NSUN4, NSUN5, NSUN6, NT5C, NT5C2,
NT5DC2, NT5E, NT5M, NTAN1, NTHL1, NTN1, NTN3, NTNG1, NTNG2, NTRK1, NUB1, NUCB1, NUCB1-AS1, NUCB2, NUCKS1, NUCLEOLIN, NUDCD1, NUDCD2, NUDT1, NUDT12, NUDT13, NUDT14, NUDT15, NUDT16-DT, NUDT17,
NUDT19, NUDT2, NUDT21, NUDT4, NUDT5, NUDT7, NUDT9, NUF2, NUMA1, NUMBL, NUP107, NUP133, NUP155, NUP188, NUP205, NUP35, NUP37, NUP42, NUP43, NUP50, NUP54, NUP62, NUP85, NUP88, NUP98,
NUS1, NUSAP1, NUTF2, NUTM1, NUTM2A-AS1, NUTM2B-AS1, NVL, NXN, NXT1, NYAP1, NYNRIN, OARD1, OAS1, OAS2, OAT, OAZ1, OAZ2, OAZ3, OBSCN, OBSL1, OCEL1, OCIAD1, OCRL, ODAD1, ODAD3,
ODAD4, ODC1, ODF2, ODR4, OFD1, OGA, OGFOD1, OGFOD2, OGFOD3, OGFR, OGFRL1, OGG1, OGT, OLA1, OLFM1, OLFM3, OLFML3, OLMALINC, ONECUT1, OPA1, OR1F2P, OR4G3P, OR5A2, OR7A5, ORAI1,
ORAI2, ORAI3, ORC2, ORC3, ORC4, ORC5, ORC6, ORMDL3, OS9, OSBP, OSBPL10, OSBPL10-AS1, OSBPL11, OSBPL1A, OSBPL3, OSBPL5, OSBPL7, OSBPL9, OSCAR, OSCP1, OSER1, OSER1-DT, OSGEP, OSGEPL1, OSGEPL1-AS1,
OSGIN1, OSGIN2, OSM, OSMR, OST4, OSTC, OSTM1, OTUB1, OTUD1, OTUD3, OTUD4, OTUD5, OTUD7A, OTUD7B, OTULIN, OTULIN-DT, OVCA2, OVOL2, OXNAD1, OXR1, OXSM, P2RX1, P2RX2, P2RX5, P2RX5-TAX1BP3,
P3H1, P3H3, P3H4, P4HA1, P4HB, PA2G4, PAAF1, PABIR2, PABIR3, PABPC1, PABPC4, PACRG-AS3, PACS1, PADI2, PAFAH1B1, PAFAH1B2, PAFAH1B3, PAG1, PAIP1, PAIP2, PAIP2B, PAK1, PAK1IP1, PAK3, PAK4,
PALB2, PALD1, PALM, PALM2AKAP2-AS1, PALS1, PALS2, PAM, PAM16, PAN2, PANK1, PANK1-AS1, PANK2, PANK3, PANX1, PAOX, PAPOLA, PAPSS1, PAQR4, PAQR5, PAQR7, PAQR8, PARAIL, PARD3, PARD6A, PARD6G,
PARG, PARGP1, PARK7, PARL, PARN, PARP1, PARP10, PARP12, PARP14, PARP2, PARP4, PARP6, PARP8, PARP9, PARPBP, PARS2, PARVG, PASK, PATJ, PATL1, PATL1-DT, PATZ1, PAWR, PAX5, PAXBP1,
PAXIP1, PBK, PBLD, PBX1, PBX2, PBX3, PBX4, PCAT19, PCBD2, PCBP1-AS1, PCBP2, PCBP3, PCBP4, PCCA, PCDH1, PCDH18, PCDH7, PCDH9, PCDHGA12, PCDHGB2, PCDHGC3, PCED1A, PCGF1, PCGF2, PCGF3-AS1,
PCID2, PCIF1, PCK1, PCK2, PCLAF, PCM1, PCNA, PCNP, PCNT, PCNX2, PCNX3, PCNX4, PCOLCE, PCOLCE-AS1, PCSK1, PCSK5, PCSK6, PCSK6-AS1, PCSK7, PCYT1A, PDAP1, PDCD10, PDCD11, PDCD2, PDCD2L,
PDCD4, PDCD5, PDCD6, PDCD6IP, PDCD6IPP2, PDCL3, PDE1C, PDE2A, PDE4A, PDE4B, PDE4D, PDE4D-AS1, PDE6B, PDE6D, PDE7A, PDE8A, PDF, PDGFA, PDGFRB, PDHA1, PDHX, PDIA3, PDIA5, PDIA6, PDIK1L,
PDK1, PDK3, PDLIM2, PDLIM4, PDLIM7, PDP1, PDP2, PDPR, PDS5A, PDSS1, PDXDC1, PDXK, PDZD8, PEA15, PEAK1, PEAK3, PEBP1, PEBP4-AS1, PEDS1, PEDS1-UBE2V1, PEF1, PELI2, PELI3, PELO-AS1, PELP1,
PELP1-DT, PEMT, PEPD, PER1, PER2, PEX11G, PEX12, PEX13, PEX19, PEX2, PEX26, PEX3, PEX5, PEX5L, PFAS, PFDN1, PFDN4, PFDN6, PFKFB2, PFKFB3, PFKFB3-AS1, PFKFB4, PFKL, PFKM, PFKP,
PFN1, PFN2, PFN3, PGAM1, PGAP1, PGAP2, PGAP3, PGAP4, PGBD2, PGBD4, PGD, PGF, PGGHG, PGGT1B, PGK1, PGLS, PGLS-DT, PGM1, PGM2, PGRMC2, PHACTR3, PHACTR4, PHAX, PHB1, PHC1,
PHC2, PHC3, PHF1, PHF14, PHF19, PHF21A, PHF23, PHF5A, PHF7, PHF8, PHGDH, PHIP, PHKA2, PHKG2, PHLDA1, PHLDA3, PHLDB1, PHLPP1, PHOSPHO1, PHOSPHO2, PHPT1, PHRF1, PHTF1, PHTF2, PHYH,
PHYHD1, PHYHIP, PHYKPL, PI16, PI4K2B, PI4KB, PIAS1, PIAS2, PIAS3, PIAS4, PIBF1, PICALM, PICK1, PICSAR, PIDD1, PIERCE1, PIERCE2, PIGB, PIGBOS1, PIGF, PIGG, PIGH, PIGL, PIGM, PIGN,
PIGQ, PIGS, PIGT, PIGV, PIGW, PIGX, PIGZ, PIH1D1, PIH1D2, PIK3AP1, PIK3C2B, PIK3C3, PIK3CB, PIK3CD, PIK3CD-AS1, PIK3CD-AS2, PIK3CG, PIK3IP1, PIK3R1, PIK3R2, PIK3R3, PIK3R4, PIK3R5-DT, PIKFYVE, PILRA,
PIM1, PIM3, PIMREG, PIN1, PIN1-DT, PIN4, PIP4K2A, PIP4K2B, PIP4P1, PIP4P2, PIP5K1A, PIP5KL1, PIPOX, PIRAT1, PISD, PITPNA, PITPNB, PITPNC1, PITPNM1, PITPNM2, PITX2, PIWIL2, PIWIL4, PJA2, PKD1,
PKD1L2, PKD1P6, PKD2, PKDCC, PKIA, PKIG, PKM, PKMYT1, PKN1, PKN2, PKN2-AS1, PKN3, PKNOX1, PKNOX2-DT, PKP4, PLA2G1B, PLA2G4D, PLA2G6, PLAA, PLAC8, PLAC9, PLAU, PLAUR, PLCB4, PLCD1,
PLCD3, PLCD4, PLCE1, PLCG1, PLCH1, PLCXD1, PLCXD2, PLD2, PLD3, PLD6, PLEC, PLEK, PLEKHA2, PLEKHA3, PLEKHA5, PLEKHA6, PLEKHA7, PLEKHA8, PLEKHA8P1, PLEKHF1, PLEKHF2, PLEKHG2, PLEKHG3, PLEKHG5, PLEKHH1,
PLEKHH3, PLEKHJ1, PLEKHM1, PLEKHM1P1, PLEKHM3, PLEKHO2, PLIN2, PLIN3, PLK1, PLK3, PLLP, PLOD3, PLPBP, PLPP1, PLPP3, PLPP4, PLPP5, PLPP6, PLS1, PLS3, PLSCR1, PLSCR3, PLXDC1, PLXNB1, PLXNB3,
PLXNC1, PLXND1, PM20D2, PMAIP1, PMEPA1, PML, PMS2, PMS2CL, PMS2P3, PMS2P4, PMVK, PNCK, PNISR, PNKD, PNKP, PNMT, PNP, PNPLA6, PNPLA7, PNPLA8, PNRC1, POC1A, PODXL, POFUT1, POFUT3,
POFUT4, POGLUT1, POGLUT2, POGLUT3, POGZ, POLA1, POLA2, POLB, POLD1, POLD2, POLD4, POLDIP2, POLE4, POLG, POLG-DT, POLI, POLK, POLM, POLQ, POLR1B, POLR1F, POLR1HASP, POLR2B, POLR2F-AS1, POLR2J3-UPK3BL2,
POLR2K, POLR2M, POLR3A, POLR3B, POLR3C, POLR3D, POLR3E, POLR3F, POLR3GL, POLR3H, POLR3K, POLRMT, POM121, POM121C, POM121L2, POMGNT1, POMGNT2, POMP, POMT2, POP4, POP5, POP7, POPDC1, POPDC1-AS1, POR,
PORCN, POT1, POU2AF1, POU2F1, POU2F2, POU2F3, POU3F1, PPA1, PPA2, PPARA, PPARD, PPCDC, PPCS, PPDPF, PPEF1, PPFIA1, PPFIA3, PPFIA4, PPFIBP1, PPFIBP2, PPHLN1, PPIA, PPIAP41, PPIAP51, PPIAP76,
PPIB, PPIC, PPIG, PPIH, PPIL1, PPIL2, PPIL3, PPIL4, PPIL6, PPIP5K2, PPM1A, PPM1B, PPM1D, PPM1G, PPM1H, PPM1J, PPM1K, PPM1M, PPM1N, PPME1, PPP1CA, PPP1CB, PPP1CC, PPP1R12A, PPP1R12B,
PPP1R12C, PPP1R14A, PPP1R14B, PPP1R14C, PPP1R15A, PPP1R16A, PPP1R16B, PPP1R18, PPP1R2, PPP1R21, PPP1R35, PPP1R37, PPP1R3B, PPP1R3D, PPP1R3E, PPP1R3F, PPP1R7, PPP1R8, PPP1R9A, PPP2CA, PPP2CB, PPP2R1A, PPP2R2A, PPP2R2C, PPP2R3C,
PPP2R5B, PPP2R5C, PPP3CA, PPP3CB, PPP3CB-AS1, PPP3CC, PPP3R1, PPP4C, PPP4R1, PPP4R2, PPP4R3A, PPP4R3B, PPP4R3B-DT, PPP5C, PPP6C, PPP6R1, PPP6R2, PPP6R3, PPRC1, PPT1, PPWD1, PQBP1, PRAF2, PRAG1, PRANCR,
PRC1, PRCC, PRCD, PRCP, PRDM1, PRDM10, PRDM2, PRDM5, PRDM8, PRDX1, PRDX3, PRDX5, PRDX6, PRECSIT, PRELID3A, PRELID3BP5, PREP, PREPL, PRH1, PRH1-PRR4, PRIM1, PRIM2, PRIMPOL, PRKAA1, PRKAB2,
PRKACA, PRKACB, PRKAG1, PRKAG2, PRKAR1A, PRKAR2B, PRKCA, PRKCB, PRKCE, PRKCG, PRKCH, PRKCI, PRKCSH, PRKCZ, PRKD1, PRKD3, PRKD3-DT, PRKDC, PRKG1-AS1, PRKRA, PRKRIP1, PRKY, PRLR, PRMT1, PRMT2,
PRMT2IP, PRMT3, PRMT5, PRMT5-DT, PRMT6, PRMT7, PRMT9, PRNP, PROCA1, PROCR, PRORP, PROS1, PROSER1, PROSER2-AS1, PROSER3, PROX1, PRP4K, PRPF18, PRPF19, PRPF31, PRPF39, PRPF39-DT, PRPF4, PRPF40A, PRPF40B,
PRPF6, PRPF8, PRPSAP2, PRR11, PRR12, PRR13, PRR14, PRR15, PRR29, PRR3, PRR32, PRR4, PRR5, PRR5-ARHGAP8, PRR5L, PRR7, PRRC1, PRRC2A, PRRC2B, PRRG1, PRRT2, PRSS12, PRSS27, PRSS35, PRSS57,
PRTFDC1, PRXL2B, PSAP, PSCA, PSD, PSD2, PSD3, PSD4, PSEN2, PSENEN, PSIP1, PSKH1, PSMA1, PSMA2, PSMA3, PSMA3-AS1, PSMA5, PSMA6, PSMB1, PSMB2, PSMB3, PSMB5, PSMB6, PSMB7, PSMB8,
PSMB9, PSMC2, PSMC3IP, PSMC4, PSMD10, PSMD11, PSMD14, PSMD14-DT, PSMD2, PSMD3, PSMD4, PSME2, PSME3, PSMF1, PSMG1, PSMG3, PSMG3-AS1, PSPH, PSRC1, PSTK, PSTPIP1, PTAR1, PTBP1, PTBP3, PTCD1,
PTCD3, PTCH1, PTCH2, PTCRA, PTDSS1, PTDSS2, PTEN, PTENP1, PTENP1-AS, PTER, PTGER2, PTGER4, PTGES2, PTGES2-DT, PTGES3, PTGFRN, PTGR1, PTGR2, PTGR3, PTH2, PTK2, PTK2B, PTK6, PTK7, PTMA,
PTOV1, PTOV1-AS1, PTP4A1, PTP4A2, PTPA, PTPDC1, PTPN11, PTPN12, PTPN14, PTPN18, PTPN2, PTPN21, PTPN23, PTPN23-DT, PTPN4, PTPN6, PTPN7, PTPRA, PTPRD, PTPRD-AS1, PTPRG, PTPRH, PTPRJ, PTPRK, PTPRU,
PTRH2, PTRHD1, PTS, PTTG1, PUM1, PUM3, PURA, PURB, PURG, PUS1, PUS10, PUS3, PVALEF, PVR, PVT1, PWWP2A, PWWP3A, PXK, PXT1, PXYLP1, PYCR1, PYCR3, PYGB, PYM1, PYROXD1,
PYROXD2, PYURF, PYY, QKI, QPCT, QRICH1, QRSL1, QSER1, QSOX1, QTGAL, QTRT2, R3HCC1, R3HDM1, R3HDM2, R3HDM2-DT, R3HDM4, RAB10, RAB11FIP1, RAB11FIP5, RAB14, RAB17, RAB1A, RAB21, RAB23, RAB26,
RAB27A, RAB29, RAB2A, RAB2B, RAB30, RAB30-DT, RAB33B-AS1, RAB34, RAB35, RAB35-AS1, RAB3A, RAB3C, RAB3D, RAB3GAP2, RAB40C, RAB4B, RAB5A, RAB5IF, RAB6A, RAB7A, RAB8B, RAB9A, RABAC1, RABEP1, RABEP2,
RABEPK, RABGAP1, RABGAP1L, RABGAP1L-DT, RABGEF1, RABL3, RABL6, RAC1, RAC3, RACK1, RAD1, RAD18, RAD21, RAD23B, RAD50, RAD51, RAD51-AS1, RAD51AP1, RAD51B, RAD51D, RAD52, RAD54L, RAD9A, RAD9B, RAET1K,
RAG1, RAG2, RAI1, RAI14, RALA, RALB, RALBP1, RALGAPB, RALGDS, RALGPS1, RALY, RAMAC, RANBP1, RANBP10, RANBP2, RANBP3, RANBP3-DT, RANBP6, RANBP9, RANGAP1, RANGRF, RAP1A, RAP1B, RAP1GAP2, RAP1GDS1,
RAP2B, RAP2C, RAP2C-AS1, RAPGEF2, RAPGEF3, RAPGEF5, RAPGEF6, RAPH1, RARA, RARA-AS1, RARG, RARS1, RARS2, RASA1, RASA2, RASAL1, RASAL2, RASAL2-AS1, RASD1, RASEF, RASGEF1B, RASGRF1, RASGRP1, RASGRP2, RASGRP3,
RASL12, RASSF10, RASSF2, RASSF3, RASSF3-AS1, RASSF5, RASSF7, RAVER2, RB1, RB1-DT, RBAK, RBAK-RBAKDN, RBBP5, RBBP6, RBBP7, RBBP8, RBBP9, RBFA, RBFOX2, RBIS, RBL1, RBL2, RBM12B-DT, RBM14, RBM14-RBM4,
RBM17, RBM19, RBM20, RBM22, RBM27, RBM27-POU4F3, RBM28, RBM34, RBM39, RBM4, RBM41, RBM42, RBM43, RBM45, RBM47, RBM48, RBM4B, RBM5, RBM6, RBM8A, RBMS2, RBMS3, RBMS3-AS3, RBMXL1, RBPJ
